# ZNF705D (zinc finger protein 705D)

Organism: Homo sapiens
Source: ChEA3 tissue library, ovary
Content: genes co-expressed with the factor in samples of this tissue

Co-expressed genes (300):
PLA2G2C, ENPP7P12, PRDX2P2, RPS10P20, MTND1P8, MTND5P27, RP11-486O13.3, AZU1P1, TRIM63, RP11-46B11.2, IGHV3-25, GPR101, RPL12P30, TRAF6P1, C1DP4, PGAM1P12, AC000374.1, CFAP144P2, RPL7AP73, RP11-341G5.2, RP11-312J18.5, RP11-369G6.2, RP11-485M7.1, RP11-52B19.10, OR4A48P,
OR7E111P, AL356585.1, AL356585.2, RPAP1, PGAM1P9, NDUFAF4P1, AL365273.1, BNIP3P37, CTD-2102P23.1, RP11-490H24.5, BNIP3P27, HNRNPA1P53, DDX11L9, IGLL3P, GEMIN8P4, MEIG1, PGAM1P10, RP11-77K12.7, SIRPD, RP11-386M24.4, RP11-757G14.3, RP11-456J20.1, TBC1D3, RP1-95L4.2, GAPDHP47,
ASMT, RP11-113A11.1, RP3-347M6.2, RP11-655B23.1, GCNT1P1, PHB1P5, RP13-582O9.6, TREH, RP11-325E14.5, GAPDHP70, GNPDA2, AC010240.2, FABP5P11, RP11-1G11.2, RP11-464D20.2, CAV3, CARD8, MTCO1P11, RP11-455G16.1, PGAM1P6, CARM1LP, ABHD1, MAP1LC3BP1, SIRT2, CBX1P2,
CELP, RP11-631M6.2, LL0XNC01-116E7.5, RP11-124D2.7, RP11-446E24.4, ZNF418, MYL4, FAM9A, TBX19, NUDT7, ASB11, RP11-409C19.2, RP11-474D14.2, RP11-570L14.1, RP11-686D22.7, RP11-1099M24.7, AC006116.27, FTLP14, RP11-797H7.1, RP11-145E5.5, TAL1, PTMAP4, RBM28, MTHFD2P1, VSX1,
TTF1, RP11-229P13.27, LL0XNC01-16G2.1, CTD-2248H3.1, RP11-791G16.2, SUCLG2P4, TEX9, TBC1D3C, CDHR3, AC092798.2, AC067945.3, PNLIPP1, ATF4P3, AHCYP7, C9orf78, FAM162B, GAPDHP38, POLR3GP1, MTCO1P18, KARS1P3, KBTBD12, GBA1LP, ELOCP33, RP11-267J23.4, RP11-603B24.1,
KLF4P1, RPL5P13, RP11-163E9.2, MDS2, ZNF660, NDE1P2, CTC-232P5.4, GGT8P, NAV3, KCNK17, RP13-75G22.1, SLC4A5, AL135791.1, RP11-266I3.1, CKS1BP6, RXYLT1, ZBTB8OSP2, COG7, TGFBR3, YBX1P10, RP11-192C21.1, USP17L15, MPZ, GABRB2, RGS13,
RP3-375P9.2, RP11-678L1.1, HMGCLL1, FAM8A6P, ATAT1, TAF3, CFAP73, AP000357.4, CRACDL, TAS2R64P, GTF2IP11, RP11-249L21.4, GAPDHP55, MACIR, UBE2MP1, RP11-788M5.3, KCTD11, TMPRSS7, DCAF1, RWDD4P2, BPIFB4, KCNA7, TTLL9, TSLIG1, PDSS1P1,
GRK4, TRAPPC6B, ANXA2R, TBL1Y, TLK1, RP11-381E24.1, DCLRE1C, SPAG8, SPIN2A, TMEM143, USB1, TRIM21, MDGA1, VXN, GOT2, NOL6, ALDH5A1, FRMD3, HSP90AB4P, ERLEC1P1, SLC18A1, MEIS2, LINC00680, BDH2P1, NALCN,
RP11-341N2.5, CTD-3006G17.2, USP17L19, SLC2A3P1, ZBTB3, ASPRV1, PABPC1P1, ZMAT1, RP11-471B18.1, SERBP1P5, ZC3H12D, RAD54L2, USP17L16P, CNPY4, CERKL, NUP160, RP11-321N4.5, PRKACA, CH507-9B2.4, RP11-10L12.2, TEX14, MECOM, CEACAM19, SGPP2, RP11-43F13.1,
LST1, RP11-514O12.4, GOT2P2, TLE1, AK8, NUDT22, POLG2, BAIAP2L1, STX16-NPEPL1, CTC-471F3.5, RP11-322E11.1, RP11-134E15.2, DUX4, SLC60A2P1, KIAA0408, RP11-63K6.1, SPPL2B, HACL1, SLC35G5, KIF2B, DLGAP1, TMCO5B, TATDN1P1, PTTG2, TMEM80,
SMIM21, ST8SIA3, AL354822.1, HMGA2, ZNF887P, AC016894.1, RP1-296G17.3, SOWAHD, ZNF613, MCM6, AMD1P4, ANKRD7, PXDC1, RP11-480I12.9, IGHV1OR15-9, MPP7, RAPGEF2, OR52N2, ACP7, CTAGE3P, CD300E, SPATA21, PKNOX2, AP000275.65, RP11-1415C14.4,
CCSER1, BCRP2, TEX47, GRIP2, RP11-315D13.1, PGA3, RP11-566K19.9, RP11-275F13.3, FNIP2, SVIL, ATXN7L1, VPS35L, AC013470.8, FER, ADGRB3, TMPRSS11B, KRT18P63, RP11-313J2.1, GOT2P3, PITPNM2, MLLT6, MYL6P5, VPS33B, TIGD3, CRTC3
